GO term: RNA polymerase III type 2 promoter sequence-specific DNA binding
Species: Drosophila melanogaster
Database: Gene Ontology annotations
Description: Binding to a sequence of DNA that is a part of a type 2 promoter that controls transcription by RNA polymerase III. Type 2 promoters consist of an A box and a B box downstream of the transcription start site within the sequence within the sequence of the mature RNA. Type 2 promoters are found in many tRNA genes as well as in other small RNAs.
Identifier: GO:0001003
Parent terms: is a RNA polymerase III cis-regulatory region sequence-specific DNA binding
Aspect: molecular function
Evidence codes: IDA direct assay

Genes annotated directly (1):
- Trf (TBP-related factor): enables, IDA PMID:23955442
